PD180661
Homo sapiens, Probes & Drugs

Targets (4):
- ALOX5 (arachidonate 5-lipoxygenase): biochemical pActivity 6.51
- MPI (mannose phosphate isomerase): biochemical pActivity 4.35
- PTGS2 (prostaglandin-endoperoxide synthase 2): biochemical pActivity 5.57
- PTGS1 (prostaglandin-endoperoxide synthase 1): biochemical pActivity 5.57
